# lissencephaly 4

Organism: Xenopus tropicalis
Source: Alliance of Genome Resources disease annotations
Evidence codes: IEA electronic annotation

A microlissencephaly characterized by lissencephaly, severe brain atrophy, extreme microcephaly, and profound intellectual disability that has material basis in homozygous or compound heterozygous mutation in the NDE1 gene on chromosome 16p13.11.

Associated genes (1):
- nde1 (nudE neurodevelopment protein 1): implicated via orthology, IEA based on NDE1 (Hsa)

Identifier: DOID:0112235
Synonyms: LIS4; lissencephaly 4 with microcephaly
Parent terms: is a autosomal recessive disease; is a microlissencephaly; is a intellectual disability; is a microcephaly
